# intramembranous ossification

Organism: Danio rerio
Source: ZFIN single-gene phenotypes, by affected structure or process
Aspect: biological process

Direct ossification that occurs within mesenchyme or an accumulation of relatively unspecialized cells.

Genes whose perturbation gives this phenotype (4):
- panx3 (pannexin 3): (decreased process quality) WT + MO1-panx3 + MO4-tp53 ZDB-PUB-150718-4
- ihha (Indian hedgehog signaling molecule a): (decreased rate) ihha<hu2131/hu2131>; b1212Tg ZDB-PUB-120529-44
- trpm7 (transient receptor potential cation channel, subfamily M, member 7): (postdisplaced growth) trpm7<j124e1/j124e1> ZDB-PUB-050413-15
- gba1 (glucosylceramidase beta 1): (decreased occurrence) WT + MO2-gba1 ZDB-PUB-141019-3; (decreased occurrence) gba1<sa1621/sa1621> ZDB-PUB-141019-3

Identifier: GO:0001957
Parent terms: is a direct ossification
Child terms with annotated genes: perichondral ossification (1)
